PD241239
Homo sapiens, Probes & Drugs

Targets (4):
- DYRK1A (dual specificity tyrosine phosphorylation regulated kinase 1A): biochemical pActivity 4.98
- IMPA1 (inositol monophosphatase 1): biochemical pActivity 7.1
- LMNA (lamin A/C): biochemical pActivity 4.5
- MAPT (microtubule associated protein tau): biochemical pActivity 4.65
